# cellular response to salt stress

Organism: Macaca mulatta
Source: Gene Ontology annotations
Aspect: biological process
Evidence codes: IEA electronic annotation

Any process that results in a change in state or activity of a cell (in terms of movement, secretion, enzyme production, gene expression, etc.) as a result of a stimulus indicating an increase or decrease in the concentration of salt (particularly but not exclusively sodium and chloride ions) in the environment.

Genes annotated directly (2):
- CAPN3 (calpain 3): involved in, IEA
- ZFP36L1 (ZFP36 ring finger protein like 1): involved in, IEA

Further genes annotated to more specific terms (3):
- SLC12A6 (solute carrier family 12 member 6)
- AKR1B1 (aldo-keto reductase family 1 member B)
- TRPV4 (transient receptor potential cation channel subfamily V member 4)

Identifier: GO:0071472
Synonyms: cellular response to ionic osmotic stress; cellular salinity response
Parent terms: is a response to salt stress; is a cellular response to osmotic stress
Child terms with annotated genes: cellular hyperosmotic salinity response (1); cellular hypotonic salinity response (2)
